GO term: cytoplasmic pattern recognition receptor signaling pathway
Species: Xenopus tropicalis
Database: Gene Ontology annotations
Description: The series of molecular signals initiated by the binding of a ligand from another organism to a cytoplasmic pattern recognition receptor (PRR). PRRs bind pathogen-associated molecular pattern (PAMPs), structures conserved among microbial species.
Identifier: GO:0002753
Synonyms: cytoplasmic pathogen receptor signaling pathway; cytoplasmic pattern recognition receptor signalling pathway; cytoplasmic PRR signaling pathway; cytosolic PAMP receptor signaling pathway; cytosolic pattern recognition receptor signaling pathway
Parent terms: is a pattern recognition receptor signaling pathway; is a intracellular receptor signaling pathway
Child terms with annotated genes: nucleotide-binding domain, leucine rich repeat containing receptor signaling pathway (2); MDA-5 signaling pathway (1); endolysosomal toll-like receptor signaling pathway (3)
Aspect: biological process
Evidence codes: IBA biological aspect of ancestor; IEA electronic annotation; ISS sequence or structural similarity

Genes annotated directly (2):
- mavs (mitochondrial antiviral signaling protein): acts upstream of or within, IEA
- tifa (TRAF-interacting protein with forkhead-associated domain): acts upstream of or within, ISS

Genes annotated directly: involved in, IBA (4):
- dhx58 (DEXH-box helicase 58)
- rigi (RNA sensor RIG-I)
- traf3ip3 (TRAF3 interacting protein 3)
- alpk1 (alpha kinase 1)

Further genes annotated to more specific terms (6):
- xiap (X-linked inhibitor of apoptosis)
- ifih1 (interferon induced, with helicase C domain 1)
- unc93b1 (unc-93 homolog B1, TLR signaling regulator)
- tlr7 (toll like receptor 7)
- ripk2 (receptor interacting serine/threonine kinase 2)
- tnip2 (TNFAIP3 interacting protein 2)
